Organism: Homo sapiens
Source: Rat Genome Database disease ontology annotations
Evidence codes: IAGP association of genotype and phenotype

Genes annotated directly (2):
- KCNN3 (potassium calcium-activated channel subfamily N member 3): IAGP from ClinVar; IAGP from OMIM; IAGP from ClinVar PMID:25741868
- GALNT13 (polypeptide N-acetylgalactosaminyltransferase 13): IAGP from ClinVar PMID:25741868

Disease: Zimmermann-Laband Syndrome 3
Identifier: DOID:9006063
Synonyms: ZLS3
Parent terms: is a Zimmerman Laband Syndrome
